Transcription factor: tdp-1 (Tar DNA-binding protein homolog 1)
Species: Caenorhabditis elegans
Database: TFLink, small- and large-scale evidence

Targets (2193):
ears-2, asd-2, sma-9, lin-9, srd-44, rft-2, taf-6.2, ppfr-1, apm-1, chs-2, tag-280, dnj-13, madf-1, wip-1, mex-1, sri-47, gyg-1, pqn-53, spp-4, unc-83, cyy-1, phip-1, gld-2, srx-74, pfkb-1.1,
del-10, clec-260, mab-21, mgat2, lpl-1, mab-7, hsp-60, sec-61.A, irk-3, lin-42, egl-27, F45E12.5, zip-8, xpo-1, unc-84, par-2, ceh-38, atad-3, saps-1, phf-14, lin-14, ceh-39, rheb-1, crld-1, eya-1,
nhr-176, nhr-66, rab-3, fre-1, snf-5, nlp-21, imp-2, elli-1, sart-3, ugt-29, sym-4, snf-1, rab-8, sec-24.2, glf-1, igdb-2, lgc-11, clec-80, aakb-1, pqn-26, unc-105, csn-6, fln-2, act-2, atp-2,
brp-1, cts-1, nlp-76, gba-2, aakg-3, immt-1, grl-21, mboa-6, ubr-5, rbc-2, twk-13, lgc-47, mksr-1, ben-1, nhr-35, rab-30, glb-11, tgt-1, daf-16, copb-2, tmem-107, knl-3, cct-5, rps-8, srw-133,
toca-1, pck-2, wrt-3, nhr-219, ceh-18, crn-5, rpl-39, scd-1, mom-1, selt-1.1, sre-19, eif-3.B, kqt-1, srz-42, efhd-1, chaf-2, prdx-2, evl-18, sri-71, par-5, div-1, ttx-1, gap-2, jun-1, mep-1,
dod-3, hmg-6, cnc-7, ubql-1, aly-3, cox-17, clec-134, hpk-1, kqt-2, hsr-9, xrep-4, clec-45, algn-8, rbg-3, vpat-1, rpl-14, ncl-1, kin-29, aakg-5, gfi-2, ptb-1, nhr-181, vav-1, pdi-3, vha-8,
smk-1, arrd-19, ttc-37, trm-2A, mig-32, ucr-2.1, bud-31, cgef-1, mboa-7, dpy-1, atfs-1, brf-1, serp-1.1, nono-1, lst-4, attf-4, pdi-1, jmjd-1.2, sec-61.G, gfi-3, alh-13, bir-1, mcm-3, unc-22, cyc-2.1,
chat-1, spat-3, lsy-12, vha-1, rsu-1, fbxa-170, tag-77, ctdh-1, nex-4, cnep-1, srd-38, ruvb-2, sec-15, ham-1, egl-21, acs-20, sptl-3, atp-4, sta-1, rpt-6, scpl-3, str-44, unc-16, snx-3, yap-1,
sma-5, ceh-9, set-30, ztf-1, lsm-3, mig-39, gmeb-1, shl-1, miz-1, drr-2, ppm-2, unc-40, hum-5, mak-2, pix-1, rab-18, his-72, pde-6, hsp-3, ddx-35, her-1, eif-3.C, duo-3, irg-7, ceh-87,
mrps-18.C, gst-13, ash-2, heri-1, gnrr-5, soc-2, lmtr-3, eri-1, fum-1, mre-11, pek-1, gpap-1, tap-1, srlf-35, micu-1, ada-2, col-38, crh-2, tag-18, lin-29, sdc-1, gpdh-3, clec-39, clec-169, mob-1,
nstp-10, cdgs-1, dpy-4, epg-2, rei-1, clec-107, hrpa-2, noca-1, sup-10, ttc-4, nhr-137, tir-1, rme-4, cox-11, sto-5, npp-8, lim-6, str-93, rpa-2, vha-12, uaf-1, acy-2, ife-2, srw-88, unc-75,
egl-38, pat-12, cJTB-like, srx-23, ceh-83, rpl-38, utx-1, phm-2, unc-80, myrf-1, zfh-2, rpl-5, lam-2, nstp-6, crls-1, grld-1, ltd-1, pha-4, rsp-1, taf-10, cyn-17, bath-36, atgp-1, wrt-1, lin-31,
tmc-1, unc-77, dop-4, rpoa-1, mrps-23, cth-1, faah-4, kal-1, hmg-1.2, pst-1, gadr-5, cdk-7, nhr-247, nhr-1, flad-1, pitr-1, ima-1, twk-5, pab-2, hrpu-2, srh-269, ubxn-2, ceh-13, mtm-5, srh-2,
col-63, srbc-64, nhr-2, msd-2, mdt-1.2, dgk-2, ref-1, sto-1, ard-1, nhr-86, ift-139, npp-6, gcy-4, zipt-7.2, cyc-1, inf-1, mes-6, sor-3, tre-1, aat-4, ell-1, coel-1, dlst-1, fbxa-111, gsp-2,
srh-292, hat-1, clec-104, nra-3, fbxb-72, gtf-2H2C, nhr-85, chp-1, ari-1.4, calm-1, pab-1, drap-1, srh-178, ser-4, trap-3, taco-1, str-39, ztf-7, sorf-1, nhr-48, srx-21, swsn-1, rps-23, rpl-26, gem-1,
nlp-12, slrp-1, ostf-4, rund-1, str-68, C51G7.1, tag-180, lin-66, efn-2, pvf-1, acs-4, srh-87, scl-21, rbr-2, tth-1, ceh-36, zhit-1, lec-3, lido-13, clec-50, srh-236, pqn-72, czw-1, trap-4, snpc-4,
thn-4, rol-8, tba-9, sup-26, rbm-22, hpo-18, irld-20, got-2.2, unc-89, daf-5, lfi-1, zip-7, pigb-1, ptr-15, gpr-2, snf-10, srsx-25, pqn-63, lin-54, mab-10, act-3, fat-6, gly-13, daf-42, lis-1,
cox-5B, hrpr-1, mei-1, unc-108, toc-1, htz-1, oac-59, ccf-1, mat-1, tag-335, hgap-2, srr-1, clec-261, ain-2, tyra-2, ctbp-1, let-607, zen-4, ccdc-47, polg-1, pole-4, aho-3, nlp-43, nhl-2, rho-1,
morc-1, nas-8, paa-1, gst-7, eif-2gamma, let-92, ldb-1, egl-3, sbds-1, cup-14, erfa-3, hnd-1, cap-2, egl-8, row-1, lin-28, tni-4, smg-6, slc-17.7, wapl-1, abl-1, klf-3, afd-1, pqn-27, aexr-2,
polh-1, sftb-1, dct-16, baz-2, lntl-1, mop-25.1, lmn-1, spe-29, shk-1, his-48, scl-18, ccar-1, lir-3, lido-7, hrg-1, swt-3, xrn-2, lgg-2, cest-26, mrpl-12, mig-2, kbp-4, suox-1, vha-19, dpy-20,
trap-1, swp-1, hum-10, aak-2, rps-29, gon-1, rps-14, unc-1, col-173, ttr-25, tbb-4, reps-1, snx-1, sun-1, gasr-8, clec-234, wee-1.3, clec-88, cls-1, mdt-31, rbf-1, ccr-4, pry-1, gpcp-2, ceh-74,
pat-3, gsto-3, rpc-2, lin-59, rpl-22, chd-1, dhc-1, ints-7, arl-8, rsl-24D1, mrpl-4, stn-1, srt-69, mak-1, zip-2, hrpa-1, nhr-60, lido-4, ufd-1, mob-2, lin-53, gmps-1, mma-1, hot-8, ags-3,
tps-1, lonp-1, plpr-1, ver-3, clec-123, grsp-4, pkg-2, hyl-2, tsp-7, frg-1, nsun-1, uggt-1, lit-1, gck-1, hda-4, cyn-2, gtbp-1, ceh-2, plpp-1.1, jac-1, dnj-12, C51G7.4, ctsa-1.1, alg-5, srw-86,
adm-2, cdk-12, str-73, ent-2, gbf-1, cash-1, smgl-1, hrpk-1, atp-5, yars-2, bicd-1, eri-3, bcat-1, cnt-1, ska-3, ncx-1, ceh-16, sec-24.1, bra-2, qui-1, syf-2, ced-7, ergo-1, top-2, his-4,
cmd-1, amt-2, ras-1, rps-26, snr-4, fbxb-85, gcy-25, jamp-1, srt-28, aps-3, kin-1, igdb-1, dmd-4, ubc-25, tsn-1, sgca-1, poml-4, cyk-4, unc-103, srx-5, gcy-12, ddo-1, clec-84, ret-1, nhr-96,
sym-3, mdt-19, igcm-4, nhr-64, lron-5, aakg-4, gpa-17, srh-220, srbc-20, fbxa-22, him-18, smn-1, jmjd-3.3, mtrr-1, siah-1, hda-1, twnk-1, dhhc-9, cku-70, unc-13, bcs-1, mdh-1, ptp-1, cky-1, hil-1,
cah-6, fox-1, ubc-13, unc-44, cdt-1, cku-80, bnc-1, unc-30, pas-5, bath-20, nhr-32, gen-1, cyn-4, tub-2, nhr-97, viln-1, ttr-24, thoc-7, hil-5, cpf-1, col-72, mrp-5, abcf-2, madf-10, gcy-28,
egl-46, arrd-23, arf-1, act-1, cutl-25, nlp-34, lin-13, rpl-41.2, igcm-3, ppfr-4, crt-1, ram-5, W01C8.5, flcn-1, ubh-1, ani-1, srpa-68, ast-1, ccch-1, rpl-13A, clec-83, gpc-2, pqn-68, nac-3, idhb-1,
dlk-1, rgs-6, gly-20, mtcu-2, pfd-1, nhr-91, ser-5, ador-1, sulp-6, ncs-2, kel-1, mrpl-42, mai-2, nhr-178, imph-1, kdp-1, guk-1, aco-2, larp-1, npr-26, metl-1, mnr-1, ftt-2, crim-1, mcp-1,
tag-196, nduf-7, sqrd-1, sqd-1, arf-6, rsa-1, oac-52, spsb-1, ref-2, cebp-1, akap-17A, unc-132, mask-1, srh-128, uda-1, aat-3, nsy-4, suca-1, acs-17, col-138, ric-4, fbxb-22, tra-4, vha-10, snt-2,
syp-4, rars-2, set-1, lin-2, mdh-2, egrh-2, rmh-2, gei-4, usp-48, eat-20, ehbp-1, ttll-4, zipt-7.1, ensa-1, fli-1, pccb-1, ntl-2.1, sup-12, fkh-7, cyn-13, cka-2, ntl-2.2, pig-1, figl-1, clec-71,
nhr-102, asp-3, srr-10, clh-2, flh-3, pkc-1, msp-3, dhhc-14, acr-9, nhr-84, dsl-2, phf-34, rnt-1, eor-2, str-253, glrx-3, plp-1, hil-4, lon-3, algn-10, puf-9, mys-1, msp-19, tcab-1, asp-4,
nhr-15, cnk-1, spe-45, ddx-15, sri-10, nphp-1, syp-6, atg-9, nlp-10, fust-1, cdc-42, zig-11, casy-1, npp-14, coa-4, cyp-33C4, alg-1, popl-7, pifk-1B, coq-3, nmat-2, dcs-1, gly-12, his-1, sra-25,
arid-1, hst-6, npp-3, immp-2, lgc-9, nra-2, cdap-2, clec-36, cab-1, frm-7, rme-1, unc-76, rgs-1, srz-58, zip-1, lgc-31, irld-30, hid-1, unc-70, cox-7C, rad-51, fkh-2, fem-1, ptl-1, cul-3,
mcrs-1, hmr-1, rpb-12, rack-1, gob-1, lev-11, ztf-8, cutl-15, dnsn-1, grk-2, nhr-277, lmp-1, tol-1, madf-8, myo-6, anc-1, dnj-14, wdr-23, mct-6, mtm-3, ssl-1, coa-3, lact-7, rps-6, inx-12,
srw-41, cdk-4, cav-2, ncx-2, gld-1, maa-1, elt-6, daf-1, vab-3, lin-40, srw-107, fbxa-133, lin-12, ceh-40, rgr-1, cnt-2, golg-2, mod-1, hlh-1, cct-4, fmil-1, nep-22, gsa-1, atf-8, srab-10,
sur-7, slc-36.4, metl-9, syd-2, pcdr-1, rps-16, lrx-1, set-4, ape-1, sri-67, atg-18, gln-3, copz-1, ncs-1, spp-15, pfn-1, pmp-3, ufd-2, sbt-1, fubl-3, ubc-12, pqn-71, xbx-5, otub-2, blmp-1,
sax-7, apb-1, otub-1, mek-1, epn-1, gst-26, nhr-23, znfx-1, lron-13, marc-5, ceh-45, sqv-3, phf-31, fau-1, scpl-4, pezo-1, aqp-7, lsd-1, hmbx-1, src-1, vps-36, mpz-1, taf-3, abts-1, dpy-22,
cye-1, mcm-4, rps-12, ego-1, usp-3, nduf-2.2, srx-17, nhr-40, sam-10, gpx-5, malt-1, srh-154, swan-2, tat-3, pcn-1, srh-301, syp-1, duxl-1, vab-10, sem-2, spcs-3, sago-2, rpl-11.2, ubc-3, smp-2,
pfd-2, dbl-1, myrf-2, gsy-1, cpsf-1, mxl-1, eel-1, his-3, hum-2, let-711, btf-1, ajm-1, csq-1, nhr-71, cox-4, spat-2, math-13, cest-27, lst-2, rfip-1, trpp-11, spe-17, cog-1, hlh-30, unc-60,
txdc-12.2, nadk-2, asb-2, mltn-2, srd-20, rps-19, jph-1, inso-1, kap, prdx-3, rab-19, ing-3, mbk-2, patr-1, ssu-1, xnd-1, nlp-40, gpd-3, vang-1, clu-1, dre-1, dct-1, vab-7, egl-1, rps-28,
ace-4, acs-22, sds-22, cfz-2, nhr-274, idha-1, ric-3, acs-13, tbca-1, wrn-1, pkd-2, mrps-28, ent-1, gyf-1, pgal-1, pbrm-1, mihp-1, rpl-36, fubl-1, hlh-19, tctn-1, pacs-1, drp-1, btb-14, gsr-1,
srz-97, mvk-1, nmr-2, nrde-2, pqn-70, ncr-1, hxk-1, unc-2, fbxa-82, tag-325, clec-115, ttx-7, gpd-2, tiar-1, snrp-40.1, sftb-2, such-1, picc-1, idh-2, sinh-1, ssna-1, taf-2, irg-3, pfd-3, sue-1,
pak-1, hyls-1, cept-2, dld-1, gei-3, taf-4, hgap-1, lips-15, twk-43, hxk-3, egrh-3, meg-3, dnc-1, rle-1, mrps-18C, vdac-1, msh-5, hecw-1, tat-4, dhs-8, maco-1, cpz-1, unc-43, num-1, acl-12,
slc-17.1, eat-16, cids-2, flp-14, rpl-17, rsp-6, mca-3, mam-6, dml-1, fip-1, cfp-1, ptrn-1, cct-7, pax-3, top-1, epg-6, flp-32, akir-1, ser-1, rpl-29, phy-2, pal-1, dhhc-1, tag-123, lgc-28,
nst-1, fpn-1.2, rsr-1, nud-2, cdh-9, inx-2, nhr-55, eif-3.I, din-1, lep-2, nlf-1, ipla-2, dpm-3, ram-2, atgl-1, nas-10, nhr-95, hlh-11, clp-7, mab-5, bkip-1, str-7, srh-290, nas-14, pghm-1,
lat-1, ceh-6, pdi-6, pcrg-1, gst-12, grl-31, ubq-1, nep-1, srh-113, cgh-1, asp-7, srw-19, crn-4, dnj-5, syp-3, zwl-1, gei-6, gst-27, nas-3, gex-2, ipla-7, peb-1, abu-12, erp-44.1, nas-13,
elac-2, klp-11, swsn-4, flap-1, snai-1, fbxb-38, fem-3, rig-3, lact-3, gmeb-2, efl-2, ace-3, scl-3, vha-16, his-2, nlp-24, lgx-1, atx-2, dnj-19, pde-3, rab-1, clec-257, somi-1, fkb-5, srh-289,
kcc-2, mrps-30, zip-9, piki-1, ivns-1, lsy-2, mnk-1, nuo-4, rps-11, dpy-23, mab-20, inx-7, lim-9, gpi-1, str-198, ift-43, his-24, fbxa-76, atn-1, mec-8, piit-1, ces-2, aps-2, ubxn-3, vps-25,
myo-1, tba-1, uba-2, eif-2beta, ech-2, csnk-1, cpt-1, nob-1, pals-18, tbc-11, cpt-2, sdz-33, nipi-3, nep-15, sgt-1, pkn-1, madf-11, ced-9, cpf-2, hst-3.2, tra-2, pst-2, xbp-1, nex-1, rpl-35,
abu-14, ttbk-7, pdr-1, dna-2, fezf-1, clic-1, max-1, sre-23, paf-2, set-25, snt-4, mxl-3, ztf-25, glb-5, epg-7, phg-1, unc-34, srw-115, bath-23, msa-1, spp-13, plrg-1, let-99, dnj-23, nhr-142,
tyra-3, dnj-1, mua-3, vps-33.2, dapk-1, nhr-65, sri-5, mdt-17, rpl-15, cyn-16, xnp-1, comt-2, syg-1, klc-2, fbxb-58, par-1, pax-1, mek-5, let-60, snt-6, lin-1, apx-1, orc-4, hsb-1, unc-11,
rpl-31, ncam-1, mrck-1, wwp-1, daf-19, dsl-5, bed-3, nkcc-1, ints-4, nhr-138, lec-12, nhr-80, anmt-1, cel-1, acs-2, ztf-27, clec-189, jmjc-1, snf-11, mrpl-37, nep-16, asp-14, mrps-12, math-33, pqn-62,
mab-31, gex-3, sys-1, lgc-57, trap-2, eaf-1, par-3, pqn-21, akt-2, rgef-1, nlp-31, act-5, let-526, sca-1, kin-2, pelo-1, ttm-5, pqn-36, str-97, ldh-1, chs-1, srh-308, srh-237, dma-1, kbp-3,
aph-2, acs-1, daf-4, mec-17, prx-13, rgs-4, bath-27, paqr-2, slc-25A29, kvs-5, tres-1, emr-1, fozi-1, rab-14, cpr-6, uaf-2, adss-1, clec-139, bus-17, nlp-15, act-4, ttyh-1, vha-5, ekl-5, lgc-20,
gln-1, thn-1, atg9, nhr-78, pqn-39, rabx-5, dpy-27, nra-4, gbb-2, twf-2, catp-5, sms-3, nfya-1, lron-3, cdc-25.2, rga-4, sco-1, pdl-1, fbxa-24, col-185, zeel-1, pde-2, dus-2, tald-1, pck-1,
mig-38, srh-48, mtm-9, Y73E7A.6, cox-5A, rfc-1, alh-8, ric-7, mig-10, vab-8, mac-1, msrp-5, pgap-1, scpl-1, nhr-34, brc-1, egg-5, prmt-5, srh-173, dpy-11, gpa-1, isp-1, vti-1, nhr-133, shn-1,
unc-55, tag-340, mat-3, fbxb-20, rab-7, col-9, sna-1, ent-6, pxf-1, wdr-48, vha-9, calu-1, kcnl-1, eef-1A.1, dvc-1, ubq-2, pkc-3, unc-73, jhdm-1, vps-4, inx-13, cey-2, kel-20, calf-1, rgs-10,
rpi-2, cox-6A, egl-30, glb-1, tag-273, grl-30, clec-57, srj-11, maph-1.1, sdc-2, lact-2, set-21, atf-6, goa-1, tram-1, trpp-9, rocf-1, clec-266, stt-3, oig-3, prk-1, sec-61.B, fip-4, mut-15, grd-5,
snrp-200, snr-1, mrpl-23, nlp-45, hpo-12, ntl-11, ola-1, ptr-23, mbk-1, ubxn-4, nck-1, bath-43, uvs-1, lin-26, pigk-1, trp-2, grk-1, dlc-1, mdl-1, pqn-18, srh-159, clec-51, nhr-218, slcr-46.3, egl-19,
gei-8, pap-1, exp-2, hmg-11, rpl-9, cec-3, sec-16A.2, nrfl-1, tbc-10, hmg-1.1, hrpf-1, ppk-3, rpl-7, rbm-34, lin-23, sec-22, mai-1, rps-9, ubxn-5, ugt-18, dyf-13, maph-1.3, ero-1, tbb-2, npp-18,
hif-1, nasp-2, cyp-33C2, emb-1, hmp-1, srw-136, pafo-1, lsm-1, cas-1, unc-78, nol-10, ymel-1, suds-3, rab-5, epg-3, sta, tlp-1, npr-25, jtr-1, nhr-242, snx-13, unc-7, rbd-1, suro-1, cor-1,
hmg-20, eat-17, apa-2, hrpl-1, wve-1, fmi-1, snrp-27, dmd-6, nhr-132, zfp-3, daf-3, elt-3, vha-13, tbx-2, test-1, aakg-1, phb-2, egl-9, tbx-37, ceh-32, rsp-4, agt-1, fbxa-99, nlp-61, efa-6,
nurf-1, cdh-8, manf-1, rpl-7A, nlp-68, sfa-1, got-1.2, srx-101, tbx-8, abtm-1, mksr-2, tnt-2, lon-2, acdh-13, spo-11, twk-17, frm-10, flp-12, ptp-3, cnc-3, ampd-1, hex-3, pcf-11, fce-2, syd-9,
nmy-1, rplp-1, elf-1, cdk-11.1, npr-23, dot-1.1, tfg-1, gly-4, msp-10, unc-93, gbb-1, sao-1, wht-7, sru-48, cox-6C, ngp-1, snap-1, col-167, cav-1, arrd-22, efl-1, mrpl-55, cec-5, bcl-11, nhr-49,
inx-19, nas-38, mes-1, lpin-1, lfe-2, bre-3, plc-2, plk-1, lin-10, pan-1, pat-4, dhs-13, sup-37, ccpp-6, rbm-39, cyp-33C5, tofu-2, taf-11.1, cdc-14, dhps-1, tlk-1, acy-3, unc-37, fbxa-90, mrps-21,
rpl-11.1, lin-36, thk-1, rbm-3.1, emb-4, srj-55, smg-9, sqv-5, ssr-2, lin-15B, sup-17, fib-1, elks-1, farl-11, dolk-1, trak-1, lam-1, etr-1, srh-170, dip-2, ain-1, rhgf-2, mbl-1, nlp-50, chtl-1,
nprt-1, bris-1, mlt-9, mboa-3, srw-129, hlh-3, msp-74, irx-1, attf-2, str-81, cogc-3, lgl-1, acc-4, osm-11, mltn-13, fbxb-30, ncs-6, chd-3, rsp-2, acdh-10, rgs-7, tag-10, fkb-2, mrpl-22, mob-3,
unk-1, ubxn-6, fkh-5, mel-28, nhl-1, txt-19, unc-112, smu-1, epi-1, cpn-4, mppa-1, mog-4, nhr-119, tpa-1, prp-19, clpf-1, tbc-12, atf-4, ceh-43, prmn-1, sly-1, hpo-11, hach-1, rtfo-1, acer-1,
sos-1, ipla-1, ttr-57, lron-9, mdt-26, let-413, mab-3, hsp-6, rpl-21, str-238, prp-31, hsd-2, lbp-1, dhs-11, ari-1.1, prkl-1, syx-18, cpl-1, glp-1, repo-1, madf-2, srj-38, lin-38, spn-4, orc-5,
tut-1, met-1, acd-3, spc-1, unc-82, mlh-1, tag-115, angl-1, lab-1, unc-62, clec-251, ztf-13, ekl-4, grl-1, ucr-1, fbxa-56, sld-2, gtsf-1, dgn-3, rga-8, tsp-17, dlg-1, ptr-2, enol-1, dnj-16,
elt-1, rad-54.L, oac-15, flp-23, cct-8, sox-2, exc-15, set-26, fbp-1, pstk-1, flp-28, spt-16, dpy-10, ppw-2, zfp-1, fbxb-40, eif-2Bgamma, rig-4, pct-1, col-99, klc-1, nhr-255, larp-5, mlc-3, mrps-31,
mlp-1, lin-39, parn-2, srj-29, zipt-3, osm-8, iars-2, sfrp-1, flp-18, ptp-4A2, rps-25, slc-25A10, taf-11.3, acs-19, tag-321, arf-5, ppm-1.A, dyn-1, lgc-1, mpc-2, osta-3, vpr-1, enpl-1, ile-2, cri-1,
xbx-6, pdcd-2, clec-1, pqn-59, his-70, ztf-17, saeg-2, kin-20, cnnm-5, sng-1, cyn-8, vha-15, ptr-19, psr-1, glr-1, srh-105, pdhk-2, tbc-1, fkh-9, lig-4, byn-1, unc-85, pqn-51, suf-1, ugt-40,
sgn-1, pgl-3, rps-21, cmk-1, mans-3, ntl-4, ceh-31, ida-1, edg-1, mig-15, sas-5, srgp-1, pfn-2, hlh-14, sdha-1, cutl-23, rme-6, ceh-99, gcy-18, cif-1, dyc-1, epg-9, tsp-14, rpn-7, nhr-88,
rpl-8, npp-7, lgg-1, rab-6.2, ify-1, bmy-1, ubc-6, pqn-87, algn-5, rev-3, vhp-1, aka-1, srv-3, noa-1, ztf-29, dkf-2, srh-16, wrt-5, clec-252, git-1, mca-2, rsd-3, grl-28, pde-4, ife-5,
krr-1, samt-1, him-14, fbxa-77, rbm-3.2, mex-3, mlt-8, glit-1, tsp-21, inx-3, nova-1, ets-6, rin-1, cct-3, gut-2, atln-1, nhr-47, suex-1, egl-13, gpd-1, cla-1, mrpl-38, unc-31, rpl-10a, rab-11.1,
spds-1, mua-6, rsf-1, clec-145, coh-1, rgs-2, ptr-13, eat-6, inx, nuo-3, cal-5, atp-1, nas-6, aldo-2, shw-3, catp-7, mcm-7, unc-15, madf-9, herc-1, itsn-1, hhat-1, kap-1, ife-3, hpl-2,
lev-9, str-247, aqp-9, hlb-1, eps-8, ant-1.1, arp-6, pinn-1, comt-4, gpb-1, nfx-1, btbd-10, srh-284, unc-25, dnj-8, cey-1, srt-31, sym-2, shc-1, rom-4, jkk-1, hlh-8, srh-76, srh-36, cutl-24,
stau-1, hpo-29, dpy-13, sar-1, sknr-1, lpd-7, gst-20, fusm-2, flp-5, eef-1B.1, mec-6, unc-96, set-16, sax-1, zig-8, lin-52, nhr-41, sago-1, hal-2, rpl-12, cyb-1, tos-1, ptr-21, lbp-9, rpac-19,
cnx-1, dct-8, alh-11, srg-64, cnnm-1, mec-1, otpl-1, unc-33, dhs-24, str-165, mec-7, svh-5, klp-12, hil-2, set-27, pqn-94, eva-1, inx-1, hosl-1, sucl-1, dpy-28, scc-2, odr-2, rsp-8, ril-1,
sek-1, egl-44, tbx-9, bet-2, tent-5, csn-1, nstp-5, lin-17, rsp-3, pole-2, fkb-3, pqn-80, pfkb-1.2, bca-2, vig-1, islo-1, gfat-1, vps-60, swan-1, nlp-18, tag-52, sfxn-1.3, bec-1, egl-4, sex-1,
str-121, dhs-27, perm-2, mom-2, kcc-1, enu-3.2, madf-4, rps-5, adbp-1, zyg-9, zyx-1, gcy-35, acdh-9, oac-56, pqn-20, nrd-1, snpc-3.4, edc-3, unc-36, vab-1, spk-1, Y74C10AM.1, clec-97, str-89, fil-2,
ace-2, hpo-9, cls-2, clec-227, FKBP-2, erm-1, sti-1, mam-3, tct-1, ubc-19, unc-115, sms-1, syd-1, ippk-1, anmt-2, ins-39, daf-12, dnj-20, bra-1, nmad-1, flp-16, pyp-1, paqr-1, odr-4, rbc-1,
nlp-81, twk-14, szy-20, tpra-1, fbxb-69, ceh-100, tasp-1, cgt-3, lea-1, tbc-20, SRP54, aco-1, eor-1, sop-2, lin-45, cnb-1, asd-1, spe-48, taf-12, hpo-19, plc-1, rps-7, fos-1, sel-5, pigx-1,
cbp-1, rpl-3, nhr-129, ife-4, twk-12, ost-1, let-70, phf-15, sms-2, tsp-8, wdr-46, chc-1, vps-45, lpd-8, pho-9, pac-1, str-113, twk-10, strd-1, oatr-1, rps-4, rps-27, oaz-1, tim-1, eif-1.A,
abi-1, bli-1, mpz-3, fbxc-50, sfxn-1.2, scrm-8, spd-5, fahd-1, wrk-1, allo-1, ivph-3, zhp-2, fipr-21, nmy-2, trxr-1, ptr-24, pcm-1, srh-89, clec-20, rplp-2.2, tbc-18, clec-33, try-3, jmjd-2, fat-1,
cit-1.2, him-4, exos-7, nspd-2, lmd-3, ndk-1, lev-1, pqn-41, gba-1, nlp-67, taf-6.1, iff-2, osm-3, lir-2, pdi-2, asns-2, dad-1, ints-11
